# abolished U2 snRNP binding

Organism: Schizosaccharomyces pombe
Source: PomBase single-locus phenotype annotations

A molecular function phenotype in which U2 snRNP binding by a gene product does not occur. The affected gene product may be encoded by the mutated gene, or by a different gene.

Genes whose perturbation gives this phenotype (1):
- prp11 (ATP-dependent RNA helicase Prp11): prp11-deltaE (partial_amino_acid_deletion, Not assayed or wild type, gel electrophoresis) PMID:14713954; prp11-deltaD (partial_amino_acid_deletion, Not assayed or wild type, gel electrophoresis) PMID:14713954

Identifier: FYPO:0003635
Synonyms: U2 snRNP binding abolished
Parent terms: is a abolished protein-protein interaction; is a abnormal ribonucleoprotein complex binding
